VTRNA1-2 (Homo sapiens): relations recorded in curated interaction databases

VTRNA1-2 interacts with TEP1 (BioGRID) [PMID 10551828]; VIRMA (BioGRID) [PMID 29507755].